language disorder
Rattus norvegicus, Rat Genome Database disease ontology annotations

A communication disorder that involves the processing of linguistic information.

Identifier: DOID:93
Synonyms: acquired language disorder; acquired language disorders; language disorders
Parent terms: is a communication disorder
Child terms with annotated genes: aphasia (24); neurodevelopmental disorder with variable motor and speech impairment (1); Li-Takada-Miyake syndrome (1); neurodevelopmental disorder with thin corpus callosum, hypotonia, and absent language (1); dyslexia (26); NEURODEVELOPMENTAL DISORDER WITH ABSENT LANGUAGE AND VARIABLE SEIZURES (1); NEURODEVELOPMENTAL DISORDER WITH MICROCEPHALY, HYPOTONIA, AND ABSENT LANGUAGE (1); Language Development Disorders (138); NEURODEVELOPMENTAL DISORDER WITH IMPAIRED LANGUAGE AND ATAXIA AND WITH OR WITHOUT SEIZURES (1); Neurodevelopmental Disorder with Microcephaly, Impaired Language, and Gait Abnormalities (1); NEURODEVELOPMENTAL DISORDER WITH SEVERE MOTOR IMPAIRMENT, ABSENT LANGUAGE, CEREBRAL HYPOMYELINATION, AND BRAIN ATROPHY (1); NEURODEVELOPMENTAL DISORDER WITH LANGUAGE IMPAIRMENT, AUTISM, AND ATTENTION DEFICIT-HYPERACTIVITY DISORDER (1)
Evidence codes: ISO sequence orthology

Genes annotated directly (28):
- Mboat7 (membrane bound acylglycerophosphatidylinositol O-acyltransferase MBOAT7): ISO from ClinVar PMID:25741868
- Pmm2 (phosphomannomutase 2): ISO from ClinVar PMID:10386614
- Kmt2a (lysine methyltransferase 2A): ISO from ClinVar PMID:25741868
- Foxp2 (forkhead box P2): ISO PMID:20649982
- Foxp1 (forkhead box P1): ISO from ClinVar PMID:25741868
- Ankk1 (ankyrin repeat and kinase domain containing 1): ISO from CTD PMID:23691092
- Spg11 (SPG11 vesicle trafficking associated, spatacsin): ISO from ClinVar PMID:18079167
- Rock1 (Rho-associated coiled-coil containing protein kinase 1): ISO from ClinVar PMID:25741868
- Med12 (mediator complex subunit 12): ISO from ClinVar PMID:25741868
- Fktn (fukutin): ISO from ClinVar PMID:10545611
- Atrx (ATRX, chromatin remodeler): ISO from ClinVar PMID:25741868
- Abcd1 (ATP binding cassette subfamily D member 1): ISO from ClinVar PMID:25741868
- Kmt2d (lysine methyltransferase 2D): ISO from ClinVar PMID:21280141
- Dip2c (Dip2 acetate--CoA ligase C): ISO from ClinVar PMID:25741868
- Drd2 (dopamine receptor D2): ISO from CTD PMID:23691092
- Msto1 (misato mitochondrial distribution and morphology regulator 1): ISO from ClinVar PMID:25741868
- Tspear (thrombospondin-type laminin G domain and EAR repeats): ISO from ClinVar PMID:24033266
- Tcf12 (transcription factor 12): ISO from ClinVar PMID:25741868
- Cyfip2 (cytoplasmic FMR1 interacting protein 2): ISO from ClinVar PMID:25741868
- Cnksr2 (connector enhancer of kinase suppressor of Ras 2): ISO from ClinVar PMID:25741868
- Ccdc82 (coiled-coil domain containing 82): ISO from ClinVar PMID:25741868
- Dync1h1 (dynein cytoplasmic 1 heavy chain 1): ISO from ClinVar PMID:25741868
- Smarca2 (SWI/SNF related BAF chromatin remodeling complex subunit ATPase 2): ISO from ClinVar PMID:22366787
- Ago2 (argonaute RISC catalytic component 2): ISO from ClinVar PMID:25741868
- Ndst1 (N-deacetylase and N-sulfotransferase 1): ISO from ClinVar PMID:25741868
- Dvl1 (dishevelled segment polarity protein 1): ISO from ClinVar PMID:25741868
- Frem1 (Fras1 related extracellular matrix 1): ISO from ClinVar PMID:21507892
- Cpt2 (carnitine palmitoyltransferase 2): ISO from ClinVar PMID:12673791

Genes annotated directly: ISO from ClinVar (8):
- Smarcb1 (SWI/SNF related BAF chromatin remodeling complex subunit B1)
- Gatad2b (GATA zinc finger domain containing 2B)
- Cltc (clathrin heavy chain)
- Trio (trio Rho guanine nucleotide exchange factor)
- Kcnk3 (potassium two pore domain channel subfamily K member 3)
- Psen1 (presenilin 1)
- Cic (capicua transcriptional repressor)
- App (amyloid beta precursor protein)

Further genes annotated to more specific terms (175):
Ddx3x Nemf Slc22a5 Brwd3 Megf8 Alg1 Hnmt Nars1 Aff2 Ezh1 Cdh18 Kdm5c Mn1 Trip12 Gnb5 Stim1 Cct3 Nsd1 Tbr1 Ankrd44 Ncan Pcdh19 Kynu Reln Nalcn
Dcdc2a Camk2a Ppm1d Pak3 Ntng2 Arcn1 Crebbp Nav3 Rps6ka3 Ube4a Hgsnat Zfp462 Atp1a2 Tanc2 Kat6a Rnu4-2 Actb Cul4b Fam177a1 Tmem147 Fasn Mef2c Fbxw7 Pax5 Tbk1
Grin2a Pah Cacna1a Wasf1 Prnp Stx1b Snapc4 Nf1 Htra1 Gabbr1 Zfp292 Rere Kcna2 Dhx30 Dpyd Sin3a Arid1b Setbp1 Ebf3 Kcnb1 Nexmif Hecw2 Gamt Zbtb18 Itsn1
Grn Bptf Bcl11a Chrna4 Dars2 Auts2 Sox11 Asxl3 Tm4sf20 Igf1r Mapt Kcnh1 Med16 Eif2s3 Pten Ctcf Ogt Afg3l2 Shank3 Taf8 Ears2 Acsl4 Sptbn4 Atp5f1a Taok1
Slc6a1 Kmt2c Orai1 Arpc4 Nfib Psmb1 Nr4a2 L1cam Caprin1 Puf60 Nrxn2 Smpd4 Runx1t1 Setd2 Dnaaf4 Slc20a2 Cdk19 Mrtfb Gria2 Nr2f1 Chd3 Tbck Zswim6 Dennd5b Scn8a
Scn2a Opa1 Dnah11 Tnpo2 Tmem161b Phip Trmu Cacna1i Bcl11b Camk2b Csf1r Dhps Kmt2e Erf Meis2 Tiam1 Trrap Pak1 Ep300 Gon4l Kat8 B9d1 Cntnap2 Ppp2ca Cacna1c
Dll1 Mecp2 Cnot3 Kcna1 Kmt5b Slc2a1 Ankrd11 Drd4 Polr2a Frmd5 Sptan1 Dscam Setd1b Mthfr Gnb1 Pign Grik2 Chd8 Far1 Eef1d Plat Prickle2 Nrxn1 Emc1 Slc6a3
